Organism: Mus musculus
Source: MSigDB 2026.2.Mm, GO molecular function

Members (33):
- Pla2g2e (phospholipase A2, group IIE)
- Pla2g4d (phospholipase A2, group IVD)
- Pla2g5 (phospholipase A2, group V)
- Proca1 (protein interacting with cyclin A1)
- Pla2g12b (phospholipase A2, group XIIB)
- Pla2g7 (phospholipase A2, group VII (platelet-activating factor acetylhydrolase, plasma))
- Pgap6 (post-glycosylphosphatidylinositol attachment to proteins 6)
- Pla2g6 (phospholipase A2, group VI)
- Pla2g15 (phospholipase A2, group XV)
- Pla2g3 (phospholipase A2, group III)
- Pla2g2c (phospholipase A2, group IIC)
- Plb1 (phospholipase B1)
- Pla2g4e (phospholipase A2, group IVE)
- Pla2g2f (phospholipase A2, group IIF)
- Pla2g4c (phospholipase A2, group IVC (cytosolic, calcium-independent))
- Pla2g12a (phospholipase A2, group XIIA)
- Plaat5 (phospholipase A and acyltransferase 5)
- Prdx6 (peroxiredoxin 6)
- Pla2g10 (phospholipase A2, group X)
- Pla2g4b (phospholipase A2, group IVB (cytosolic))
- Pla2g1b (phospholipase A2, group IB, pancreas)
- Pla2g4f (phospholipase A2, group IVF)
- Pnpla8 (patatin-like phospholipase domain containing 8)
- Lcat (lecithin cholesterol acyltransferase)
- Pnpla3 (patatin-like phospholipase domain containing 3)
- Pla2g2d (phospholipase A2, group IID)
- Oc90 (otoconin 90)
- Pla2g4a (phospholipase A2, group IVA (cytosolic, calcium-dependent))
- Abhd3 (abhydrolase domain containing 3)
- Pnpla2 (patatin-like phospholipase domain containing 2)
- Plaat1 (phospholipase A and acyltransferase 1)
- Plaat3 (phospholipase A and acyltransferase 3)
- Prdx6b (peroxiredoxin 6B)

Set: GOMF_A2_TYPE_GLYCEROPHOSPHOLIPASE_ACTIVITY
A2-type glycerophospholipase activity
Exact source: GO:0004623
